GO term: negative regulation of cytokinesis, actomyosin contractile ring assembly
Species: Schizosaccharomyces pombe
Database: Gene Ontology annotations
Description: Any process that stops, prevents or reduces the frequency, rate or extent of cytokinesis, actomyosin contractile ring assembly.
Identifier: GO:2000432
Synonyms: negative regulation of contractile ring assembly
Parent terms: is a negative regulation of cytokinesis; is a negative regulation of cytoskeleton organization; is a regulation of cytokinesis, actomyosin contractile ring assembly
Regulates: negatively regulates actomyosin contractile ring assembly
Child terms with annotated genes: negative regulation of mitotic actomyosin contractile ring assembly (6)
Aspect: biological process
Evidence codes: EXP inferred from experiment

Genes annotated directly (1):
- ppc89 (protein Ppc89): involved in, EXP PMID:39471327

Further genes annotated to more specific terms (6):
- cdc2 (cyclin-dependent protein kinase Cdk1/Cdc2)
- kin1 (MARK/PAR-1 kinase Kin1)
- pck1 (protein kinase C (PKC)-like Pck1)
- pom1 (DYRK family cell polarity protein kinase Pom1)
- shk1 (PAK-like kinase Shk1)
- sty1 (mitogen-activated protein kinase Sty1)
